Organism: Gallus gallus
Source: Gene Ontology annotations
Aspect: biological process
Evidence codes: IEA electronic annotation

Genes annotated directly (1):
- PAWR (pro-apoptotic WT1 regulator): involved in, IEA

GO term: positive regulation of hydrogen peroxide-mediated programmed cell death
Any process that activates or increases the frequency, rate or extent of hydrogen peroxide-mediated programmed cell death.
Identifier: GO:1901300
Synonyms: up regulation of hydrogen peroxide-mediated programmed cell death; up-regulation of hydrogen peroxide-mediated programmed cell death; upregulation of hydrogen peroxide-mediated programmed cell death
Parent terms: is a positive regulation of programmed cell death; is a regulation of hydrogen peroxide-mediated programmed cell death
Regulates: positively regulates hydrogen peroxide-mediated programmed cell death
